microRNA set: GO0070741 response to interleukin 6
Species: Homo sapiens
Database: miEAA, miRWalk GO mature

microRNAs (3):
hsa-miR-124-3p, hsa-miR-335-5p, hsa-miR-378a-3p
